Set: TADA2B
Species: Homo sapiens
Database: Enrichr library huMAP
Set type: proteins that physically interact with the named protein or belong to its complex
Resource: http://proteincomplexes.org/

Genes (10):
SUPT20H, SUPT3H, SUPT7L, TADA1, TAF10, TAF12, TAF5L, TAF6L, TAF9, TAF9B
